Gene set: sex chromosome (GO:0000803)
Species: Caenorhabditis elegans
Database: WormEnrichr library Coexpression Predicted GO Cellular Component 2018
Set type: genes predicted for the term from their co-expression with genes already linked to it

Genes (119):
- adr-1 (A-to-I RNA editing regulator adr-1)
- afd-1 (Afadin;FHA domain-containing protein;PDZ domain-containing protein)
- ama-1 (DNA-directed RNA polymerase II subunit RPB1)
- ani-1 (Anillin-like protein 1)
- apc-17 (Anaphase-promoting complex subunit 1)
- apr-1 (Adenomatous polyposis coli protein;Adenomatous polyposis coli protein-related protein 1)
- arid-1 (AT-rich interactive domain-containing protein arid-1)
- atg-2 (Autophagy-related protein 2)
- atm-1 (Serine/threonine-protein kinase ATM)
- bet-1 (Bromodomain-containing protein bet-1)
- cam-1 (Tyrosine-protein kinase receptor cam-1)
- capg-1 (Condensin complex subunit capg-1)
- cbp-1 (Protein cbp-1)
- cdc-14 (Tyrosine-protein phosphatase cdc-14)
- cdc-25.2 (M-phase inducer phosphatase;M-phase inducer phosphatase cdc-25.2)
- cdl-1 (Histone RNA hairpin-binding protein)
- ced-9 (Apoptosis regulator ced-9)
- cmtr-1 (Cap-specific mRNA (nucleoside-2'-O-)-methyltransferase 1)
- cnt-2 (Arf-GAP with ANK repeat and PH domain-containing protein cnt-2)
- coh-1 (Rad21/Rec8-like protein C-terminal eukaryotic domain-containing protein;Rad21_Rec8 domain-containing protein)
- ctr-9 (RNA polymerase-associated protein CTR9)
- daf-1 (Cell surface receptor daf-1)
- dcp-66 (Transcription factor dcp-66)
- depd-5 (DEP domain-containing protein)
- din-1 (Daf-12-interacting protein 1)
- dpy-21 (Lysine-specific demethylase 9)
- dpy-22 (Mediator of RNA polymerase II transcription subunit 12)
- dpy-26 (Condensin complex subunit dpy-26)
- dpy-28 (Condensin complex subunit 1)
- ebax-1 (SWIM-type domain-containing protein)
- efl-1 (E2F/DP family winged-helix DNA-binding domain-containing protein)
- efn-4 (Ephrin-4)
- egl-27 (Egg-laying defective protein 27;GATA-type domain-containing protein)
- emb-5 (Suppressor of Ty 6 homolog)
- evl-14 (Cnd1 domain-containing protein)
- F54B3.1 (Protein SZT2)
- fcd-2 (FANCD2)
- gon-4 (GON-4-like protein)
- hcp-6 (Condensin-2 complex subunit hcp-6)
- him-1 (Structural maintenance of chromosomes protein 1)
- hmp-1 (Alpha-catenin-like protein hmp-1;Vinculin)
- hmr-1 (Cadherin-related hmr-1)
- hrpr-1 (RRM domain-containing protein)
- hsr-9 (Protein hsr-9)
- icp-1 (Inner centromere protein ARK-binding domain-containing protein)
- isw-1 (Chromatin-remodeling complex ATPase chain isw-1)
- jmjd-2 (Lysine-specific demethylase 4)
- lat-1 (Latrophilin-like protein 1)
- let-363 (Target of rapamycin homolog)
- let-418 (Protein let-418)
- let-526 (ARID domain-containing protein)
- let-711 (CCR4-NOT transcription complex subunit let-711)
- let-765 (Protein strawberry notch homolog)
- lex-1 (Tat-binding homolog 7)
- lin-12 (lin-12/Notch intracellular domain)
- lin-13 (Zinc finger protein lin-13)
- lin-15B (Protein lin-15B)
- lin-35 (Retinoblastoma-like protein homolog lin-35)
- lrp-2 (EGF-like domain-containing protein)
- lsy-12 (Histone acetyltransferase lsy-12)
- magi-1 (Guanylate kinase;Membrane-associated guanylate kinase, WW and PDZ domain-containing protein 2;PDZ domain-containing protein)
- mel-28 (Protein mel-28)
- mep-1 (MOG interacting and ectopic P-granules protein 1)
- mix-1 (Mitotic chromosome and X-chromosome-associated protein mix-1)
- npp-10 (Nuclear pore complex protein Nup98)
- nrde-3 (Nuclear RNAi defective-3 protein)
- pat-3 (Integrin beta pat-3)
- phf-10 (PHD finger protein 10;PHD-type domain-containing protein)
- pig-1 (Maternal embryonic leucine zipper kinase)
- pis-1 (PAX-interacting protein 1)
- pola-1 (DNA polymerase)
- pole-1 (DNA polymerase epsilon catalytic subunit)
- pop-1 (Protein pop-1)
- pqe-1 (Putative RNA exonuclease pqe-1)
- pqn-59 (Prion-like (glutamine/asparagine-rich) domain bearing protein pqn-59)
- pqn-80 (HUN domain-containing protein;Hpc2-related domain-containing protein)
- prp-8 (Pre-mRNA-splicing factor 8 homolog)
- rbr-2 (Lysine-specific demethylase rbr-2)
- rgr-1 (Mediator of RNA polymerase II transcription subunit 14)
- rme-6 (Receptor-mediated endocytosis protein 6)
- sam-10 (Single-stranded DNA-binding protein homolog sam-10)
- sas-1 (C2 domain-containing protein)
- sax-3 (Protein sax-3)
- sax-7 (Fibronectin type-III domain-containing protein;Neuroglian)
- scc-2 (Nipped-B-like protein scc-2)
- scc-3 (Cohesin subunit scc-3)
- sdc-1 (C2H2-type domain-containing protein;Zinc finger protein sdc-1)
- sdc-3 (Zinc finger protein sdc-3)
- set-16 (PHD-type domain-containing protein)
- set-26 (Histone-lysine N-methyltransferase set-26)
- sftb-1 (Splicing factor 3B subunit 1 domain-containing protein)
- sin-3 (Paired amphipathic helix protein sin-3)
- sma-1 (Spectrin beta chain)
- smc-3 (Structural maintenance of chromosomes protein 3)
- smc-4 (Structural maintenance of chromosomes protein 4)
- smk-1 (Serine/threonine-protein phosphatase 4 regulatory subunit 3-like central domain-containing protein)
- snrp-200 (U5 small nuclear ribonucleoprotein 200 kDa helicase)
- soap-1 (HEAT repeat-containing protein 5B)
- sop-2 (Polycomb protein sop-2;SAM domain-containing protein)
- sor-1 (Sop-2-related protein 1)
- spr-4 (Suppressor of presenilin protein 4)
- spt-5 (Transcription elongation factor SPT5)
- src-1 (Tyrosine protein-kinase src-1)
- ssl-1 (Helicase ssl-1)
- taf-1 (Bromo domain-containing protein;Transcription initiation factor TFIID subunit 1)
- tam-1 (RING-type domain-containing protein)
- ten-1 (EGF-like domain-containing protein;Teneurin-1;Tox-GHH domain-containing protein)
- tim-1 (Protein timeless homolog)
- tlk-1 (Protein kinase domain-containing protein;Serine/threonine-protein kinase tousled-like 1)
- top-2 (DNA topoisomerase 2 top-2)
- trpp-9 (Trafficking protein particle complex subunit 9)
- trr-1 (Transcription-associated protein 1)
- ubr-5 (E3 ubiquitin-protein ligase UBR5)
- unc-40 (Netrin receptor unc-40)
- unc-84 (Nuclear migration and anchoring protein unc-84)
- vab-1 (Ephrin receptor 1)
- wnk-1 (Serine/threonine-protein kinase WNK)
- xpo-1 (Exportin-1 C-terminal domain-containing protein;Importin N-terminal domain-containing protein)
- zen-4 (Kinesin-like protein)
